oligoasthenoteratozoospermia
Rattus norvegicus, Rat Genome Database disease ontology annotations

A form of male infertility that is characterized by a combination of low number or oligozoospermia, poor motility or asthenozoospermia, and abnormal shape or teratozoospermia of sperms. OAT is the most common cause of male subfertility.

Identifier: DOID:0070311
Synonyms: OAT; oligoasthenoteratospermia; oligoasthenoteratozoospermias
Parent terms: is a oligospermia; is a Asthenozoospermia; is a Teratozoospermia
Evidence codes: ISO sequence orthology; ISS sequence or structural similarity

Genes annotated directly (5):
- Bcorl1 (BCL6 co-repressor-like 1): ISO from ClinVar PMID:32376790
- Klhl33 (kelch-like family member 33): ISO from ClinVar
- Mdc1 (mediator of DNA damage checkpoint 1): ISO from ClinVar PMID:16377563
- Mlh3 (mutL homolog 3): ISO from ClinVar PMID:25741868
- Tcfl5 (transcription factor like 5): ISO from ClinVar PMID:34931239

Genes annotated directly: ISS from MouseDO (9):
Cfap61, Ccdc157, Cfap58, Poc1b, Spata20, Cfap70, Ppp4c, Mlx, Agfg1
